Organism: Homo sapiens
Source: Enrichr library Rare Diseases GeneRIF ARCHS4 Predictions
Set type: genes associated with a disease
Resource: https://www.ncbi.nlm.nih.gov/gene/about-generif

Genes (200):
ABL1, ACTN1, ACTN4, ADAM9, ADAMTS2, ADGRA2, ANXA5, BMP1, C1R, CALR, CALU, CAPN2, CAPNS1, CAV1, CAVIN1, CCDC80, CCND1, CD151, CD248, CD63, CD81, CHPF2, CKAP4, CLIC4, CLMP,
CNOT12, COL12A1, COL16A1, COL1A1, COL5A1, COL6A1, COL6A2, COL6A3, COPZ2, CREB3L1, CRIM1, CRTAP, CTSK, CYB5R3, CYFIP1, DAB2, DDR2, DRAM1, ECE1, ECM1, EFEMP2, EHD2, EMILIN1, EMP1, ENG,
EVA1B, EVC, EXT1, EXT2, FAM20C, FBLN2, FBN1, FKBP10, FLII, FLNA, FN1, FOSL1, FRMD6, FSTL1, GALNT10, GALNT2, GAS6, GNG12, GNS, GPC1, GREM1, GRN, HDLBP, HEG1, HEXB,
HTRA1, IGFBP4, IGFBP6, INF2, ITGA3, ITGA5, ITGB1, ITGB5, KANK2, KIRREL1, LAMA4, LAMB1, LAMB2, LAMC1, LAMP1, LASP1, LGALS1, LMNA, LOX, LOXL1, LOXL2, LRP1, LRP10, LTBP1, LTBP2,
MARVELD1, MGAT1, MGAT4B, MMP14, MMP2, MRC2, MRGPRF, MVP, MXRA8, MYH9, MYL9, MYO1C, MYOF, NAGLU, NBL1, NDST1, NIBAN2, NRP1, NT5E, NUCB1, OSMR, PALM2AKAP2, PAMR1, PARVA, PCDHGB5,
PCOLCE, PDCD1LG2, PDGFRB, PDLIM7, PKM, PLAU, PLIN3, PLOD1, PLOD3, PLXNB2, PLXND1, POFUT2, PRRX1, PRSS23, PXDC1, PXDN, QSOX1, RAB11FIP5, RAB5C, RCN3, RHOC, RNH1, RRAS, RRBP1, SCARF2,
SDF4, SEC61A1, SERPINH1, SH3PXD2A, SHC1, SLC12A4, SLC16A3, SLC39A13, SLC39A7, SMTN, SNX33, SNX9, SQSTM1, SRPX, SSC5D, STEAP3, SURF4, SYDE1, SZRD1, TAGLN, TAX1BP3, TBC1D2, TBC1D2B, TFE3, TGFB1I1,
TGFBI, TGFBR2, THBS1, TIMP2, TLN1, TMBIM1, TMED9, TMEM119, TNFRSF12A, TNFRSF1A, TNS3, TPD52L2, TPM4, TRAM2, TSPAN4, TUBB6, TWIST2, UBTD1, VASN, VEGFC, VIM, WDR1, WNT5B, ZDHHC5, ZYX

Set: Osteolysis syndrome recessive
